# sagittal suture morphogenesis

Organism: Rattus norvegicus
Source: Gene Ontology annotations
Aspect: biological process
Evidence codes: ISO sequence orthology

The process in which the sagittal suture is generated and organized.

Genes annotated directly (1):
- Gli3 (GLI family zinc finger 3): acts upstream of or within, ISO

Identifier: GO:0060367
Parent terms: is a cranial suture morphogenesis
